SPRR2E (Homo sapiens): relations recorded in curated interaction databases

SPRR2E interacts with ACE2 (BioGRID) [PMID 36057605]; ADAR (IntAct) [PMID 22810585]; ANXA2 (BioGRID) [PMID 24981860]; ARID3C (BioGRID) [PMID 33961781]; AZGP1 (BioGRID) [PMID 24981860]; CASP14 (BioGRID) [PMID 24981860]; CBX1 (IntAct/BioGRID) [PMID 24981860]; CCR1 (BioGRID) [PMID 33961781]; CSNK1E (BioGRID) [PMID 24981860]; DDR2 (IntAct/BioGRID) [PMID 35384245]; DDX24 (BioGRID) [PMID 35864588]; E2F6 (IntAct/BioGRID) [PMID 27705803]; ESR2 (BioGRID) [PMID 29509190]; FHIP2B (IntAct) [PMID 34882091]; GSDMA (BioGRID) [PMID 24981860]; LOXL2 (BioGRID) [PMID 31409639]; PIP4K2A (BioGRID) [PMID 24981860]; PTK6 (BioGRID) [PMID 36736316]; RASSF10 (IntAct/BioGRID) [PMID 24366813]; RASSF2 (IntAct/BioGRID) [PMID 24366813]; RASSF9 (IntAct/BioGRID) [PMID 24366813]; RYK (IntAct/BioGRID) [PMID 35384245]; S100A8 (BioGRID) [PMID 24981860]; S100A9 (BioGRID) [PMID 24981860]; SUV39H2 (IntAct/BioGRID) [PMID 27705803].
SPRR2E interacts with TP53BP1 (IntAct/BioGRID) [PMID 24981860]; WRAP73 (IntAct/BioGRID) [PMID 24981860]; ZBTB1 (BioGRID) [PMID 24657165].